# acyl-CoA 6-desaturase activity

Organism: Sus scrofa
Source: Gene Ontology annotations
Aspect: molecular function
Evidence codes: IEA electronic annotation

Catalysis of the introduction of a cis double bond at carbon 6 of acyl-CoAs, introducing a new double bond between a pre-existing double bond and the carboxyl-end of the fatty acid. Specific reactions include: (9Z,12Z)-octadecadienoyl-CoA + 2 Fe(II)-[cytochrome b5] + 2 H+ + O2 = (6Z,9Z,12Z)-octadecatrienoyl-CoA + 2 Fe(III)-[cytochrome b5] + 2 H2O; and (9Z,12Z,15Z)-octadecatrienoyl-CoA + 2 Fe(II)-[cytochrome b5] + O2 + 2 H+ = (6Z,9Z,12Z,15Z)-octadecatetraenoyl-CoA + 2 Fe(III)-[cytochrome b5] + 2 H2O.

Genes annotated directly (1):
- FADS2 (fatty acid desaturase 2): enables, IEA

Identifier: GO:0016213
Synonyms: linoleoyl CoA desaturase activity; linoleoyl-CoA desaturase activity; linoleoyl-coenzyme A desaturase activity
Parent terms: is a acyl-CoA desaturase activity
